Bardet-Biedl syndrome 18
Drosophila melanogaster, Alliance of Genome Resources disease annotations

A Bardet-Biedl syndrome that has material basis in homozygous mutation in the BBIP1 gene on chromosome 10q25.

Identifier: DOID:0110140
Synonyms: BBS18
Parent terms: is a Bardet-Biedl syndrome
Evidence codes: IEA electronic annotation

Associated genes (1):
- BBIP1 (BBSome interacting protein 1): implicated via orthology, IEA based on BBIP1 (Hsa), Bbip1 (Mmu)
